Organism: Escherichia coli K-12
Source: Gene Ontology annotations
Aspect: molecular function
Evidence codes: IEA electronic annotation; IGI genetic interaction

Genes annotated directly (1):
- tdcE: enables, IGI with pflB PMID:9484901; IEA

GO term: 2-ketobutyrate formate-lyase activity
Catalysis of the reaction: 2-oxobutanoate + coenzyme A = propionyl-CoA + formate.
Identifier: GO:0043875
Synonyms: KFL
Parent terms: is a acyltransferase activity, transferring groups other than amino-acyl groups
